Disease: immunodeficiency 49
Species: Mus musculus
Database: Alliance of Genome Resources disease annotations
Description: A T cell deficiency characterized by T cell lymphopenia, low T-cell receptor excision circles, impaired T-cell proliferative responses, dysmorphic facial features, hypotonia and severe global developmental delay that has material basis in heterozygous mutation in the BCL11B gene on chromosome 14q32.2.
Identifier: DOID:0111979
Synonyms: IMD49; SCID, T CELL-NEGATIVE, B CELL-POSITIVE, NK CELL-POSITIVE, WITH INTELLECTUAL DISABILITY, SPASTICITY, AND CRANIOFACIAL ABNORMALITIES; severe combined immunodeficiency 49; severe combined immunodeficiency, T-cell-negative, B-cell-positive, NK-cell-positive, with intellectual disability, spasticity, and craniofacial abnormalities
Parent terms: is a autosomal dominant disease; is a T cell deficiency; is a severe combined immunodeficiency
Evidence codes: IEA electronic annotation

Associated genes (1):
- Bcl11b (B cell leukemia/lymphoma 11B): implicated via orthology, IEA based on BCL11B (Hsa)
